Set: ZFX-18555785-MESC-mouse (part 2 of 2)
Species: Mus musculus (genes given as human orthologs)
Database: Harmonizome dataset ChEA Transcription Factor Binding Site Profiles
Study: PMID:18555785
Set type: transcription factor binding site profile
Association: gene-transcription factor binding site profile associations from low-throughput or high-throughput transcription factor functional studies
Measurement: association by data aggregation

Genes, continued:
MAP2K4, PNPLA8, MCMBP, ATXN7L3B, CBFB, RXRA, ST7L, TMCO4, SAPCD2, KDSR, ATAD1, MTMR4, C6orf120, ARL6IP4, PINK1, AZI2, RPP25, HEXA, FXR2, AP4B1, FBXO41, DLC1, LGR4, APC, ESD,
MBD1, CUEDC2, CCNI, SCCPDH, KANSL3, TNS3, NIPBL, TMX4, TEAD3, NOL11, IL17B, NCS1, CKS1B, PPIB, TARBP2, PTTG1IP, H4C16, EEFSEC, CORO7, ANKRD34A, KDELR1, KCNB1, CALR, AARSD1, LZTFL1,
VARS1, NDUFB10, RRP7A, RIF1, DDX11, C11orf58, NABP1, CEP72, PTPN4, ABTB2, ZMYM1, SRSF7, TST, MARVELD2, VANGL1, CDC50B, ODF2L, GFPT2, EPB41L3, LRRC41, REXO1, EMC4, PNPLA2, TPI1, PRKCSH,
TP53BP2, HNRNPF, EXT2, PRPF4, ABHD10, BLM, USE1, PROS1, DDX5, CHMP4B, ARL5A, LSM8, USP5, SPATS2L, RDH13, CUL5, CALHM6, G3BP1, SLC12A2, PLA2G15, FCHO2, CDK1, COX8A, SCHIP1, MSH3,
POLG2, PLCG1, C1QBP, TMEM201, SLTM, ZNF653, COPG2, PAICS, BEND5, TTLL9, C10orf88, IST1, PPP2R5D, SPATA1, RPL32, TSPAN3, SMC6, LTN1, INTS8, KPNB1, JOSD2, ATF2, SIGMAR1, RELCH, YTHDF3,
RMP64, SIRT1, NR1H3, SLC26A2, EXOSC2, TXNDC15, ZNF22, PANK2, LAT2, ZNF518B, TRIM28, TRIM8, GATD1, FOXO1, PKP3, LRRC27, RCN2, ZNF335, RBAK, PGAM5, ZFP62, TNPO2, APLP1, KCTD13, SEMA3F,
RAC1, USP22, GNG11, KCNQ2, ATXN2L, ELOA, PDLIM1, AVEN, OSBPL2, RPS6KA2, MPHOSPH9, RHEB, PRMT1, HIP1R, RPS5, ZNF689, ADAR, CTSB, GNA12, EIF2AK4, APOC1, RPS3, FTO, LSM10, THOC3,
SLC25A10, CAPN7, INPP5D, FLYWCH2, PSMA2, DYNC2LI1, CASP8, TOMM20, RABEP1, ADAM19, FAM53A, MTFR1, RAB5B, ATP5F1B, SMPD1, SIRT2, AKT1, SIAH1, B3GALNT1, PPA2, CHTF8, PPP3CB, ZNF3, RPL3, CDC42,
NSRP1, BBS5, ABHD8, PAFAH1B2, PABPN1, NTPCR, NEIL2, MPIG6B, TIA1, TRA2A, CUL7, P3H4, TRIM65, SERF2, GALK1, SSNA1, ARHGEF18, DUSP16, SERINC3, MIB1, CPT2, COPS7B, RBM3, SNX24, LRP5,
ZFP1, MUM1, MACO1, PDCL3, BORCS7, PSMD2, FBXO6, ADPRM, H6PD, WRN, MRPL19, ZFAND5, MSMO1, WDR36, NDUFA12, HMGN1, LSM7, ITGB1, INO80, EP400, GRK6, SLC25A39, NABP2, STRADB, CBLL1,
RAD21, C7orf25, LPP, CAPRIN1, RPS27A, TRIM35, MKRN2, MAP4K3, RPS21, ZBTB21, HS1BP3, MRPS2, GBX2, RNF19A, PPP4R3A, BAG2, TRNT1, DAZAP2, FBXO8, RHBDD2, CLPX, LYSMD4, RAVER1, TRAPPC3, MIER3,
UHMK1, DNAJC28, SAP30L, PSAT1, HNRNPA2B1, B9D1, TTYH2, TCEANC2, SPTAN1, ABHD17B, ZBTB41, TDRD3, NPRL3, AP4S1, TSR2, PSMC6, SDHA, BRAT1, RUFY1, COG8, ERCC4, CSNK2A2, HDIP1, UPRT, KMT2B,
MCM6, ST3GAL5, XXYLT1, MRPL12, ZNF12, DERL1, AFG3L1P, SMYD2, MRPS18A, CHCHD4, ANKRD40, AKR1A1, FBXO30, MAST2, TBC1D5, DENND2A, REV1, GABARAPL1, TCP1, RPS6, AK3, RAB1B, YWHAB, MMP23B, TMEM80,
ISY1, EML1, CUL3, REEP3, CDKN2B, MRPL51, TMEM165, ZBTB24, NXF1, ZFP28, TMEM117, ORC6, STRN4, MPZL1, KIF1B, ANKS3, HIPK1, CUL4A, PRKAR2A, TSPAN13, PALB2, CAMSAP2, UBXN11, ANKRD6, ESCO1,
PANK4, DNAJC18, TLN1, MDFIC, SLC9A8, TRIM27, ZSWIM4, UBL3, H2AC20, ZNHIT6, NAMPT, LIPT1, FAHD1, PINX1, RBM6, LRRC45, POLR1G, MRPL36, ZWILCH, TAX1BP1, SYNGR1, ZGPAT, IQGAP2, TACC1, RHOBTB3,
ATP6V0A2, DLAT, SLC11A2, SESTD1, NDOR1, THOC7, EMC3, THNSL1, GADD45GIP1, IREB2, PMF1, ATP5F1A, MAP4K5, VRK2, GRHL2, NOP9, ATP6V1C1, GLO1, RUVBL1, TULP2, PRR7, SLC25A5, TCF15, FARP2, NCK2,
PARP6, TRIM52, BNIP3L, RFK, RNF138, TPRKB, GABBR1, ATP6V0B, MCRS1, XRN1, LDAH, PHOSPHO2, ARHGAP8, PRRC2B, SPPL2A, BRD1, RUNDC3B, CA13, FBXO3, DDX27, CDCA7L, RRAS2, RAB5IF, UBR3, SF1,
LTC4S, GIT1, LRRC3, ZNF560, SART3, NTN3, UBE2D3, ATP6V1G1, ST14, ARV1, CEP170B, STMN3, SLC30A1, DDX6, PGS1, STUB1, TMEM115, NDUFA6, TEDC1, COMTD1, AEN, RPS29, EPM2AIP1, MGAT3, PKD2,
PGAP6, PYM1, PCBP2, TFCP2L1, LIMS1, YIPF4, EOGT, SRSF10, NR0B2, SET, SYT14, IGF2BP1, ABCB8, ZC3HAV1, ZRSR2P1, SF3B3, SCAMP5, PKN2, BRME1, UBE2M, MANSC1, IPO7, ATP13A1, SPATA2, ACO1,
NACC1, B3GALT4, RAB4A, FHIP2A, NDUFS7, PPME1, RALGPS2, BCL7B, BICD2, DTX3, ZBTB26, PRCC, TMEM17, CDK2AP2, MAK16, DEK, NECTIN3, NUP98, SCAMP1, SLC35G6, AP2A2, BPNT2, FRMD6, BCL7C, ASB13,
CHPF, TBL1XR1, C11orf24, MTARC2, ARHGEF40, PDHB, DZIP3, BCAS3, FBL, ARID1A, ASNS, EEF1E1, TSSK6, GOT1L1, MOB4, THAP4, SUSD6, SURF4, NAE1, AUNIP, SMAD5, LSM4, ARCN1, FMN2, SKP1,
C1QL1, SCYL1, LIPT2, MBD4, NAP1L4, AKIRIN1, LTBP1, MTERF4, CENPN, RPL18, ZNHIT1, FRS2, TRAPPC6B, BIK, DCAF10, JUND, HSP90AA1, CNIH1, IQCE, ALDH3A2, USP45, TMPRSS12, FOXJ3, SCMH1, MTCP1,
NSMCE3, CBX3, CEP120, MEF2A, KLF15, ATP5F1E, HAT1, HSPA9, WDR5, RPL12, FZD5, RAB28, DYNC1LI2, DDB2, MED16, NENF, GLUL, RBL1, GGA3, FUT2BP, GOLGA5, GMNN, NUDCD2, SSR3, MINDY1,
CLTC, ZYG11B, ASF1B, RRN3, WASHC4, TERF1, ZNHIT2, TM2D1, CPPED1, RRAGB, SLC25A3, ATP2A2, HSPA8, MAT2B, ZNF239, CYB5R2, LAP3, SCRIB, CTF1, SAPCD1, PRPF40A, HSPA4, NUDT8, LATS2, UBXN2A,
ZNF423, ACP6, ZNF263, ATP11B, KANSL1, RPS18, TRIP13, B4GALNT4, MED17, XPO5, JPH4, COX5A, XPOT, ADCK2, PCBD1, DDX4, RAD50, SFPQ, PUS7, SPTBN1, NSMAF, MAN1C1, STX12, DDX54, MED28,
SAMHD1, RWDD1, KDF1, MED15, FAM241A, SBDS, MAVS, KPNA3, TRPC4AP, HNRNPR, CBX1, YOD1, ERO1A, RTL9, PPP2CA, OLA1, ABCE1, POMT1, ROMO1, GNPDA2, ARL14EP, USP4, RBL2, ZCCHC3, ATP5ME,
NOL7, RNF11, GUCY1A2, BRD2, AGA, PSKH1, MTG1, ZBTB39, CCT7, RAD1, CEP95, H3C11, MBTPS2, PRSS41, ZNF574, TEAD4, ZDHHC16, IGF2R, BAP1, SMOX, ZNF444, SLC39A7, ZNF275, LY6E, MSH4,
POP7, MTA3, PML, MVB12B, PLOD3, HDHD2, LRPAP1, PIGX, SHOC2, DLEU7, RNF17, R3HDM1, SOX30, UBN2, TLNRD1, ZNF341, CLN5, MMP11, INTS6, KLHL11, TXNDC5, LSM6, MYBL1, TNFSF12-TNFSF13, STX18,
CUL1, GGNBP2, PHF14, C14orf39, PRDX2, TMEM245, NOP14, ACLY, CROT, RANBP3, PITHD1, SPTBN4, DHX15, ANKRD26, TMEM9, FEM1C, HNRNPUL1, B3GALT6, DCBLD2, TMEM94, TRIM72, IWS1, CGRRF1, DDX42, RCN1,
OBI1, KATNBL1, EEF1A1, WDFY3, S100A4, ARHGAP12, USP7, ARC, SUGP2, RNF10, LETM1, SREBF1, MYOG, PSD4, NATD1, IFRD1, COPZ1, OVCA2, ATOX1, CCDC124, UBXN4, RALGDS, MED19, RICTOR, NUDT16L1,
IMPDH1, CDK2AP1, RPE, ADH5, LPCAT1, SUFU, CFDP1, TTF2, TRIR, PHF20, CNOT9, HAUS6, HSP90AB1, TKT, RANBP17, SYF2, SCRN3, RAB43, LRIG3, UBE2I, VPS54, SERBP1, VILL, ZNF704, C12orf57,
TTYH3, NOM1, RHOB, EIF1AX, SYT9, USP9X, ZC2HC1A, GIPC1, FMC1, RAD18, PRP4K, GIN1, TMEM64, UXS1, CDCP1, TSG101, PI4K2B, RPL23, RPL36, PTPN2, FLOT2, DIPK2A, PPT2, PRR3, ZDHHC3,
TMEM238, INTS2, GPCPD1, SH3GLB2, ANKLE2, PDCD10, ZNF280B, ABHD5, MPZL2, SFRP5, TAMALIN, DMTF1, COBL, ARPC2, DENND11, OPA1, RNPEP, RBM45, SLC27A3, DNAJC19, IFT52, TEX12, U2AF1, SRF, SNX17,
SKP2, IFNGR1, CD81, DDX59, PES1, COXFA4, PACS2, GMDS, DVL2, CD63, TLK1, TMEM50B, CASP2, PDXP, RTCB, SDR39U1, NSD1, DET1, EPOP, NLRX1, INHBB, GSK3A, PKD1, PRKAR2B, PCMT1,
ZHX1, HDAC2, KIF24, WTAP, TMC6, NEURL2, FAM53C, CMTM4, GLTP, NELFB, AGL, PERP, H4C4, NUDT18, CCT8L2, IER2, CRMP1, BAK1, LRRC14, TBC1D12, HDLBP, DUSP11, BCAS2, SLC25A25, RNF41,
MZF1, XK, PKLR, OSBPL1A, LUC7L, CALM1, TXNRD1, RSRC1, CTSA, NMD3, GTF2A2, CCT4, PHB2, MTG2, UROS, MND1, SNX1, VPS37B, NUP58, WBP4, RAD54L2, RAPGEF6, CKLF, CACFD1, MANBA,
TBCA, PIM3, HR, CRACR2B, DHX9, AKAP8L, RABAC1, AS3MT, SMG5, EIF3I, FGF22, CACTIN, INTS14, PIGL, MAP3K3, CDK9, RGS20, PJA2, CEBPB, MRPS30, STAT3, PPP1R16A, CENPS, BOK, SLC3A2,
PPID, UTP11, CD320, PPP2R5A, WEE1, ITPK1, ATG101, ZNF184, C19orf47, ANXA7, TMEM33, RAB11FIP5, P2RX2, PRRC2C, CNNM1, GTF2H5, PTGES3, SUN1, HDDC2, SIL1, DHX35, ARL2, RNF146, INA, USP46,
TRPC1, TXNL4A, C17orf75, RHOT2, NUTF2, NDUFS3, CTPS2, NDC1, ATG2A, PPP1R3F, PEX6, DNAJC8, G0S2, MTX2, AGBL5, UBE2J1, IGF2BP2, PKN3, NUP42, MPDZ, BLTP3B, NKIRAS2, PROSER1, RAB2A, KLF16,
ABCA2, ZMYND11, MSRB2, TTC33, BPTF, RPL24, DIS3L2, GOSR1, RNF115, NCKAP1, GRK4, SMC5, EIF5A, PIKFYVE, CHMP3, ATAD3A, RPL30, POLN, API5, CIB1, COQ3, AMZ2, D2HGDH, RP9, PNPT1,
ATP6V0E2, NME4, ZNF566, GORASP2, EIF4A3, ELP2, UTP18, EIF2S2, STXBP3, SLC35B2, SULF2, ZNF35, RBM42, MRPL50, TRMT10C, ETV4, SF3A1, RBMX, P3H3, MTMR12, MAPK6, NCAPD3, WASHC3, MRPL3, BUB1,
FAM32A, NSMF, KAT14, ASIC3, PPM1A, WDR75, ATP5MK, SLC25A21, KPNA4, PHF20L1, CAPNS1, AJUBA, PPP1R15B, MMP14, DDX21, SLC25A4, ITM2B, AKIP1, PRDX3, COX20, NIPAL2, DTWD2, PI4KB, TLE5, RPS2,
UCKL1, MAP3K2, MYO5A, DDX24, CHORDC1, ORC3, CTTN, CCDC50, TSR3, MANF, PITPNB, TXNL1, DCAF1, GTPBP1, ABCB4, RLIM, CBX6, ZDHHC20, CREBZF, RPL22, ZSCAN10, FAIM, LRCH3, SLC25A32, DIDO1,
ZNF106, GCFC2, PRELID3A, CLK3, TTC21B, ZNF208, TNRC6B, PDS5A, UNK, RBFOX2, DAG1, C19orf12, YTHDF1, CTBS, COPS4, FES, RSBN1, APPBP2, ILF2, MAF1, HSPA5, C2orf76, GAA, RCBTB2, AUP1,
PIGU, TMEM45A, FNBP1, ME2, FZR1, ZNF48, EID1, STK3, TPP2, STEAP2, VAV1, CEBPE, DYNLL2, IARS2, FJX1, FLII, TCEA1, NCK1, SGF29, TSC22D4, TOMM6, SMC1B, PDIA4, DYM, VPS26A,
ALAS1, SAMD10, TRIM41, BUB3, ARF1, CASD1, PMPCA, RABL6, H2AC25, MCAT, CPSF2, USP47, ECHDC2, FASTKD4, FAR1, ULK1, INSIG1, EIF4A2, AIG1, TBCEL, ATG16L1, COX5B, TRNAU1AP, ALDH5A1, MSTO1,
BPHL, OSBPL11, IQCB1, PTPMT1, SNX2, DDX50, ARFRP1, TERF2, TEX261, KLHL42, BAG1, LETM2, CHD9, CNOT11, CDH3, TOPBP1, H1-2, RPL11, TTPA, PTMS, FAM162A, CSNK2B, ZNF76, FBXL18, SIK2,
FBXL15, DUS4L, DENND1A, PPP4R2, PAPOLA, RBBP4, SZRD1, TMEM121, SOD2, PDRG1, YBEY, ZNF346, NEK4, ANKRD27, UTP3, DNAL4, ZSWIM8, OAZ1, CLINT1, NEMF, FBXO38, NPLOC4, MARS2, RBM7, SNAI3,
CCDC117, SPIN4, GTF2IRD1, MED25, PDAP1, PSMC4, SLC30A10, C1RL, TECR, OSTC, OMA1, GXYLT1, TNRC6A, DMWD, CRYL1, DNAAF5, RCBTB1, ARK2N, FNIP1, ZFAND6, POU5F1, CDIP1, S100A16, MASP2, TAF1D,
THAP1, ILKAP, INTS15, MACROH2A1, TNS2, SMARCC2, TMEM87B, HES6, NME2, PM20D2, CYTH2, FBXW8, KLHL9, TRMU, RAB18, ZNF32, EEF2KMT, ALG6, DYNC1H1, ROR2, MRPL4, SEM1, AKR1B1, TMEM38B, ATG2B,
TCF12, MANEA, PRDX6, RPRD2, TOP2B, TSKU, RANBP1, TAF5, RYK, SLC35A1, FBXW4, PSMD12, FUBP3, FBXO45, GNA13, CLIP4, AMBRA1, TIMM13, SRRM2, MRPL11, CCDC83, ARHGAP39, RUFY2, SSB, PSMD9,
PPM1N, CBFA2T2, ENG, TCL1A, NUDT3, SLC75A1, CDADC1, PSMA3, CERS2, NIBAN2, DGKQ, ASB3, TTC9C, SDHAF1, SLC71A1, STX3, ZBED4, DEGS1, SCAF4, KLHL8, NUP210, FBXO4, ZBTB2, RAD23B, CYP7B1,
MARK2, HSPD1, CCAR1, MTPN, STIP1, YBX3, TRMT5, CORO1B, CCDC106, ACOX1, BCAM, PPP2R1A, SPRYD3, RAD9A, SQSTM1, OTUB1, RPS19, TP53I13, DELE1, NCOR2, CCT5, COPS2, NKAPD1, ATRAID, EFR3A,
FAM3A, ZKSCAN8, AGO2, HDHD5, CDKN1C, TVP23B, LANCL2, CIMAP1A, ZNF319, ANAPC1, RAI1, UBFD1, TAGLN3, GADD45A, TRIM39, NFATC3, DPM2, TPT1, NAA30, NUDT19, ASAP1, DNAJB4, CLSPN, HSD17B12, XRCC1,
CWC15, ANGEL2, ANKRD13D, CPEB1, EXOSC3, BUD13, UBE3C, SYNGR2, AHCYL1, ZNF438, SF3A2, UBE2S, SUPT16H, THAP7, RPS6KB1, ATAD5, PAIP1, USP53, CHST14, SMO, MAPKAPK3, DLD, RCCD1, IPMK, FXN,
DSTN, AKTIP, EMC8, FBXO25, GFOD2, ENY2, ALPK3, UBAP2L, HNRNPA1, LEKR1, RPL27, CANX, TEF, PPIA, CDC42SE2, GINS2, TBC1D9, ICAM4, AUH, CRK, TXNDC11, RPL22L1, GCSH, NONO, RPL14,
SOHLH2, PHETA2, ZBTB40, ATAD2, BRMS1L, APPL1, HEATR3, SNRNP70, ATP1B3, DHX32, GPD1L, GNB1, CCT8, SLC30A9, EEF1D, KDM4B, ADPGK, MRPL17, KLHL27, SNX27, PRPF8, KBTBD6, CR1L, RBMXL2, THNSL2,
MMD, BRD7, DIXDC1, SPAG4, SNX13, DUSP7, SIAH2, MSL1, SHPRH, RSL1D1, SSPN, SDHD, PTPA, SLF2, SACM1L, MAU2, NUDT4, WDR3, ATG14, RALY, NDUFAB1, TOE1, ZNF112, RPS14, DDX28,
RNF8, SNAPIN, IMMP2L, YAF2, U2SURP, IRAK1, DYNLRB1, CIAPIN1, EFS, MLYCD, ZNF519, TFG, CFAP20, CMPK2, ATP6V0E1, TM7SF3, ARPP19, MPG, RETSAT, PLAA, DDX20, SKA2, CLPP, MED4, RBM41,
RPL28, SPRY1, AATF, ZDHHC4, TRIM7, FAM171B, STX17, METTL26, ARF6, EIF4G2, SEC63, ZNF513, HDGFL2, PLAGL2, PWP1, HACD3, VBP1, SACK1G, GET4, NDUFS2, PGP, TTC32, ZFYVE19, DND1, TMEM185B,
IFT88, ZNF143, ENTPD2, DNAJB9, SDAD1, CBX5, P2RY1, MRPS15, SPAST, RABGGTA, RPN1, RHBDF1, ERN1, SUCLA2, PIWIL2, H2AX, SPACA1, TSEN15, MGA, EXOC5, SUMF1, ARPC1A, VCP, CARF, SEC14L4,
FLVCR1, GNL3, ICE2, C2orf42, CMTR1, COMMD1, CBS, CCNJL, FAM204A, B4GALNT3, TAF15, WASL, CNDP2, FAM234A, PPP1CB, KAT6A, NT5C3A, ZMAT3, PDIA3, KCTD5, PNN, CCDC172, TESMIN, ZFHX3, ILRUN,
NFKBIL1, TMEM14A, KCNK7, GNPAT, ABRA, FHIP1B, THRAP3, RP2, GLRX5, LIN7C, HOOK1, ARRDC1, ARIH2, CASP6, TOR2A, RALGPS1, RAB7A
